POLG (Homo sapiens): relations recorded in curated interaction databases

POLG interacts with AARS2 (BioGRID) [PMID 34079125]; ACAA2 (BioGRID) [PMID 33961781]; ACSM5 (IntAct/BioGRID) [PMID 28514442, 33961781]; AK4 (BioGRID) [PMID 33961781]; AMACR (BioGRID) [PMID 33961781]; APEX1 (BioGRID) [PMID 28986522]; ATAD3B (IntAct) [PMID 22453275]; AUH (BioGRID) [PMID 32877691]; BAG2 (BioGRID) [PMID 33961781]; BCL2L12 (BioGRID) [PMID 33961781]; BPNT1 (IntAct/BioGRID) [PMID 28514442, 33961781]; C1QBP (BioGRID) [PMID 32877691]; CBR4 (BioGRID) [PMID 33961781]; CCDC90B (BioGRID) [PMID 32877691]; CLPP (BioGRID) [PMID 31056398, 32628020]; COX4I1 (BioGRID) [PMID 34079125]; COX5B (BioGRID) [PMID 33961781]; COX7A1 (BioGRID) [PMID 33961781]; COX8A (BioGRID) [PMID 34079125]; CS (BioGRID) [PMID 32877691, 34079125]; DNAJA2 (BioGRID) [PMID 33961781]; E2F3 (IntAct) [PMID 22157815]; EXD2 (BioGRID) [PMID 32877691]; F12 (BioGRID) [PMID 33961781]; FAHD1 (BioGRID) [PMID 33961781].
POLG interacts with FASTKD3 (IntAct) [PMID 20869947]; FASTKD5 (BioGRID) [PMID 32877691]; FHIP2B (IntAct) [PMID 34882091]; GATC (IntAct/BioGRID) [PMID 28514442, 33961781]; GATD3 (BioGRID) [PMID 32877691]; GFM1 (BioGRID) [PMID 32877691]; GFM2 (BioGRID) [PMID 32877691]; GPR182 (BioGRID) [PMID 33961781]; GPR45 (BioGRID) [PMID 33961781]; HINT2 (BioGRID) [PMID 32877691]; HNRNPL (BioGRID) [PMID 28611215]; HSPD1 (IntAct/BioGRID) [PMID 29568061]; IMMP1L (IntAct/BioGRID) [PMID 31617661]; IMMP2L (IntAct/BioGRID) [PMID 31617661]; LRPPRC (BioGRID) [PMID 32877691]; MALSU1 (BioGRID) [PMID 33961781]; MARCHF5 (BioGRID) [PMID 33657094]; MCUR1 (BioGRID) [PMID 32877691]; MDH2 (BioGRID) [PMID 32877691]; METTL17 (BioGRID) [PMID 32877691]; MGME1 (IntAct/BioGRID) [PMID 28514442, 33961781]; MGST3 (IntAct) [PMID 29568061]; MRM1 (BioGRID) [PMID 29568061]; MRPL11 (BioGRID) [PMID 32877691]; MRPL4 (BioGRID) [PMID 26186194].
POLG interacts with MRPL58 (BioGRID) [PMID 32877691]; MRPS17 (BioGRID) [PMID 33961781]; MRPS18B (BioGRID) [PMID 33961781]; MRPS2 (BioGRID) [PMID 33961781]; MRPS24 (BioGRID) [PMID 33961781]; MRPS26 (BioGRID) [PMID 32877691]; MRRF (BioGRID) [PMID 32877691]; MTERF3 (BioGRID) [PMID 32877691]; MTG2 (BioGRID) [PMID 32877691, 33961781]; MTIF2 (BioGRID) [PMID 32877691]; MTIF3 (BioGRID) [PMID 32877691]; MTRES1 (BioGRID) [PMID 32877691]; MTRF1 (BioGRID) [PMID 32877691]; MTRF1L (BioGRID) [PMID 32877691]; MTRFR (BioGRID) [PMID 32877691]; MYC (IntAct) [PMID 21150319]; MYL10 (BioGRID) [PMID 33961781]; NDUFS6 (BioGRID) [PMID 33961781]; NDUFS7 (IntAct/BioGRID) [PMID 28514442, 33961781]; NFATC2 (BioGRID) [PMID 27637333]; NIPSNAP3A (BioGRID) [PMID 33961781]; NIT1 (IntAct/BioGRID) [PMID 28514442, 33961781]; OTC (IntAct/BioGRID) [PMID 28514442, 33961781]; OXLD1 (IntAct/BioGRID) [PMID 26186194, 28514442, 33961781]; P2RY10 (BioGRID) [PMID 33961781].
POLG interacts with PDHA1 (BioGRID) [PMID 34079125]; PDK1 (IntAct/BioGRID) [PMID 29568061]; PFDN5 (BioGRID) [PMID 33961781]; PMPCA (BioGRID) [PMID 32877691]; PMPCB (BioGRID) [PMID 32877691]; POLG2 (IntAct/BioGRID) [PMID 16263719, 17762861, 19837034, 26496610, 28514442, 33961781]; RAMP2 (BioGRID) [PMID 33961781]; RBM11 (IntAct) [PMID 35914814]; RHOG (BioGRID) [PMID 31871319]; SDHB (IntAct/BioGRID) [PMID 28514442, 33961781]; SHLD2 (BioGRID) [PMID 30154076]; SLC25A10 (BioGRID) [PMID 33961781]; SSBP1 (IntAct/BioGRID/HPRD) [PMID 10827171, 22453275, 32877691]; TACO1 (BioGRID) [PMID 32877691]; TBRG4 (BioGRID) [PMID 32877691]; TEFM (BioGRID) [PMID 32877691]; TFAM (IntAct/BioGRID) [PMID 22453275, 32877691]; TMEM70 (BioGRID) [PMID 33961781]; TOMM20 (BioGRID) [PMID 33657094]; TOP3B (BioGRID) [PMID 35748872]; TRAP1 (BioGRID) [PMID 34079125]; TRIM67 (BioGRID) [PMID 36215168]; TRMT61B (IntAct/BioGRID) [PMID 29568061]; TRMU (BioGRID) [PMID 33961781]; TRUB2 (BioGRID) [PMID 32877691].
POLG interacts with TSFM (BioGRID) [PMID 32877691]; TSPYL6 (IntAct/BioGRID) [PMID 28514442, 33961781]; TTC3 (BioGRID) [PMID 29290964]; TUFM (BioGRID) [PMID 32877691]; UQCRFS1 (BioGRID) [PMID 33961781]; USP30 (BioGRID) [PMID 33657094]; YARS2 (BioGRID) [PMID 33961781]; YBEY (IntAct/BioGRID) [PMID 28514442, 33961781].
POLG is in a complex with POLG2 (IntAct) [PMID 14681455, 16464011, 19837034].